# Dexamethasone 21-acetate

Organism: Homo sapiens
Source: DSigDB
Evidence: approved drug, ChEMBL activity

Targets (1):
- HIF1A (hypoxia inducible factor 1 subunit alpha): Potency 7.9 nM
